Disease: type II complement component 8 deficiency
Species: Danio rerio
Database: Alliance of Genome Resources disease annotations
Description: A complement deficiency that is characterized by deficiency of the beta subunit of complement protein 8, which causes increased susceptibility to recurrent bacterial infections, especially to Neisseria meningitidis, and has material basis in autosomal recessive inheritance of mutation in the C8B gene, which produces the beta subunit of complement component 8 important in forming membrane attack complexes.
Identifier: DOID:0060302
Synonyms: C8B deficiency; C8 BETA DEFICIENCY; C8B-RELATED CONDITION; C8D2; C8 deficiency type II; complement component 8B deficiency
Parent terms: is a hypersensitivity reaction type III disease; is a complement deficiency
Evidence codes: IEA electronic annotation

Associated genes (1):
- c8b (complement C8 beta chain): implicated via orthology, IEA based on C8B (Hsa)
